Massive Tremor
Homo sapiens, DisGeNET, curated associations

UMLS: C0234375
Class: Sign or Symptom

Associated genes (9):
- ACHE (acetylcholinesterase (Yt blood group)): score 0.30; CTD; 1 papers
- ADORA2A (adenosine A2a receptor): score 0.30; CTD; 1 papers
- ADRB2 (adrenoceptor beta 2): score 0.30; CTD; 4 papers
- ATP7A (ATPase copper transporting alpha): score 0.30; CTD; 1 papers
- CHRM4 (cholinergic receptor muscarinic 4): score 0.30; CTD; 1 papers
- CYP2D6 (cytochrome P450 family 2 subfamily D member 6 (gene/pseudogene)): score 0.30; CTD; 1 papers
- HTR1A (5-hydroxytryptamine receptor 1A): score 0.30; CTD; 1 papers
- SCN8A (sodium voltage-gated channel alpha subunit 8): score 0.30; CTD; 1 papers
- TRH (thyrotropin releasing hormone): score 0.30; CTD; 2 papers
